Transcription factor: ZNF280D (zinc finger protein 280D)
Species: Homo sapiens
Database: ChEA3 tissue library, retina
Content: genes co-expressed with the factor in samples of this tissue

Co-expressed genes (300):
DDHD1, RYR3, LINS1, PEAK1, GPR137C, STARD9, GANC, TBCK, NRDE2, DET1, ZNF37BP, POLR1HASP, ARIH1, KANSL1L, KRABD5, ZNF891, TVP23A, PIK3C3, CSPG4P12, ZNF785, FER, UNC80, DRC8, AC024560.3, NOPCHAP1,
CEP43, ZNF471, SHPRH, DTWD1, TIGD1, RPS6KA5, STXBP4, ZNF445, N4BP2L2, ICE2, RPAP2, CLK3, ZNF713, GPALPP1, ZNF439, INTU, CCDC90B, MTHFD2L, ZNF788P, PPIP5K2, ZNF37A, MBD5, C15orf40, GTF2IRD2, RIPOR2,
ODF2L, RP11-124L9.2, ZNF286B, PUS7L, SLC1A6, ZDHHC15, CHRM5, NAIP, HEMK2, ZNF429, LRIG2, ZNF493, MPV17L, ZNF814, ARPIN, USP15, ZNF546, ALG9, SYT16, FSD2, KIAA1328, ZNF431, ZNF100, CRLF3, ADCY10P1,
LRCH3, FNTA, RSPRY1, SMAD2, WDR72, MDM4, TET2, CEP162, DNM1P51, ZBTB8B, NKD1, ZBTB37, RP11-111M22.2, ZC3H8, ZNF529, TCF4, ZNF224, DPH6, SMG1, GOLGA2P5, RP11-484L7.2, RRN3P1, B4GALNT2, REV3L, HIBCH,
SFXN2, FGF13, FAM241A, ARL10, EFL1P1, CDH7, ZNF273, KPNA5, AGO3, DMAC2L, VPS13C, ANGEL2, CHRNA7, SCAND2P, HLA-DQA1, XKR4, TM2D3, RP11-10O17.1, HOOK3, POU5F2, SZT2, ADAM32, ZNF726, RTKN2, PBX1,
GRIK2, KIN, THAP6, EFHC1, ZSCAN30, ZNF780A, GABPB2, ZNF382, GFOD2, HEMK1, CSMD3, MIPOL1, BLOC1S6, LINC02210, HINFP, ZNF793, KATNBL1, THUMPD1, ZNF660, ENTPD1, ZNF506, RP11-1023L17.1, CCDC144BP, ZNF736, C2orf92,
PGBD2, SCYL3, RP11-226E21.4, S100PBP, ZC3H14, ZNF333, USP33, CNOT2, HERC2P9, MED28, SEPTIN7P2, ZNF268, RP11-568K15.1, CLEC2D, WDR73, TSEN2, ERI1, ASB3, AKAP19, FRK, RSRP1, RP11-437B10.1, TPCN2, AP4S1, CYP3A5,
CROCCP3, PDE1B, SCD5, FIRRM, IGSF6, FAM228B, VPS13B, ZNF562, ZNF430, XRCC2, FAM227A, LRRC28, ZNF585A, ZNF605, RP11-454F8.2, KATNAL2, ST8SIA4, MKRN3, CACNA1E, ST8SIA5, DNAH11, ZNF542P, FSIP2, RP11-536C10.3, CFAP69,
ZNF480, SPATA6L, CDH8, CSMD1, ORC4, YIPF4, AK9, PLEKHA1, UBN2, SLC35A5, SRD5A1, CREB5, EFCAB3, LPAR6, NEDD4, TPTEP1, TDRD9, CAPS2, ZNF85, USP8, ARL17B, AP002962.1, CCDC180, CSMD2, NUBPL,
ZNF789, PLG, CYB5R4, TMEM45A, ZNF840P, IRAK3, SOD2, RPP14, TTC34, LCLAT1, LHCGR, PPHLN1, GPATCH2L, ZNF765, METTL6, TEX35, TEX9, PTPN20, FBXL20, BEST3, CACNA1D, CLN5, HUNK, RDH16, ZNF200,
GATAD1, ZC3H11D, CCDC169, DELEC1, CACNA1A, DHODH, ZNF19, CTD-2554C21.2, FAM111B, MTERF1, CYP46A1, ZNF829, TAMM41, ZNF26, WDPCP, MPPED2, FRA10AC1, PAK1, KIAA0586, GRIN3A, YAF2, CCDC30, ZBTB8A, KLF8, ZKSCAN3,
ERVW-1, RFTN2, CACNB4, RIC3, ZNF527, HNRNPA1P54, ZNF557, NTRK3, ANKFN1, SLC25A40, NME7, SPEF2, KLRD1, RP11-646I6.3, CFTR, RP11-453N18.1, ZNF667, CFL1P1, CIBAR2, ATP9B, ZNF66, XAF1, FTO, CFAP251, GPR85
